abnormal heart morphology
Homo sapiens, Harmonizome dataset HPO Gene-Disease Associations

Any structural anomaly of a heart. (Human Phenotype Ontology, HP_3000001)

Link: http://compbio.charite.de/hpoweb/showterm?id=HP:3000001
Set type: phenotype
Association: gene-phenotype associations by mapping disease genes to disease phenotypes
Measurement: association by data aggregation

Genes (54):
- NKX2-5 (NK2 homeobox 5)
- CHRNG (cholinergic receptor nicotinic gamma subunit)
- KCNJ8 (potassium inwardly rectifying channel subfamily J member 8)
- TTR (transthyretin)
- NEU1 (neuraminidase 1)
- GATA4 (GATA binding protein 4)
- NSDHL (NAD(P) dependent 3-beta-hydroxysteroid dehydrogenase NSDHL)
- SLC17A5 (solute carrier family 17 member 5)
- ABCC9 (ATP binding cassette subfamily C member 9)
- CLIP2 (CAP-Gly domain containing linker protein 2)
- SLC29A3 (solute carrier family 29 member 3)
- TBL2 (transducin beta like 2)
- GTF2I (general transcription factor IIi)
- WT1 (WT1 transcription factor)
- PRKAG2 (protein kinase AMP-activated non-catalytic subunit gamma 2)
- GAA (alpha glucosidase)
- WASHC5 (WASH complex subunit 5)
- RFC2 (replication factor C subunit 2)
- FOXF1 (forkhead box F1)
- GTF2IRD1 (GTF2I repeat domain containing 1)
- HFE (homeostatic iron regulator)
- GBA1 (glucosylceramidase beta 1)
- FUCA1 (alpha-L-fucosidase 1)
- LIMK1 (LIM domain kinase 1)
- NSD1 (nuclear receptor binding SET domain protein 1)
- TBX1 (T-box transcription factor 1)
- PSMB8 (proteasome 20S subunit beta 8)
- B3GAT3 (beta-1,3-glucuronyltransferase 3)
- KCNQ1OT1 (KCNQ1 opposite strand/antisense transcript 1)
- ELN (elastin)
- CCDC22 (CCC complex scaffolding subunit CCDC22)
- LAMP2 (lysosome associated membrane protein 2)
- NAGA (alpha-N-acetylgalactosaminidase)
- GJA1 (gap junction protein alpha 1)
- SLC22A5 (solute carrier family 22 member 5)
- CHRNA1 (cholinergic receptor nicotinic alpha 1 subunit)
- DTNA (dystrobrevin alpha)
- CDKN1C (cyclin dependent kinase inhibitor 1C)
- CHRND (cholinergic receptor nicotinic delta subunit)
- NAGLU (N-acetyl-alpha-glucosaminidase)
- PHYH (phytanoyl-CoA 2-hydroxylase)
- NR2F2 (nuclear receptor subfamily 2 group F member 2)
- CPT2 (carnitine palmitoyltransferase 2)
- CLIC2 (CLIC family member 2)
- LBR (lamin B receptor)
- HEXB (hexosaminidase subunit beta)
- H19 (H19 imprinted maternally expressed transcript)
- GNPTAB (N-acetylglucosamine-1-phosphate transferase subunits alpha and beta)
- CPT1A (carnitine palmitoyltransferase 1A)
- BAZ1B (bromodomain adjacent to zinc finger domain 1B)
- HBB (hemoglobin subunit beta)
- TBX5 (T-box transcription factor 5)
- JUP (junction plakoglobin)
- MKKS (MKKS centrosomal shuttling protein)
